# Air Pollutants

Organism: Homo sapiens
Source: Harmonizome dataset CTD Gene-Chemical Interactions
Set type: chemical
Association: gene-chemical associations by manual literature curation
Measurement: association by literature curation

Genes (26):
CSF2, SLC7A11, GCLM, VCAM1, TNF, CYP1A1, IFNG, GFAP, H2AX, STAT1, VWF, NOX4, OGG1, IL6, AIF1, HMOX1, IFNGR1, IRF1, NCF1, CRP, AREG, IL1B, CYP1B1, NFE2L2, ICAM1,
CXCL8

Link: http://ctdbase.org/detail.go?type=chem&acc=D000393
